Organism: Homo sapiens
Source: Harmonizome dataset DisGeNET Gene-Disease Associations
Set type: disease
Association: gene-disease associations curated from genetic association studies
Measurement: genetic association by data aggregation from genome-wide association and other genetic association studies

Genes (33):
ABCA4, ABCC6, AMD1, AQP4, ASAH1, CEP290, CFH, CLDN19, CRB1, CRX, DPYD, FAM161A, GUCY2D, IMPG2, IQCB1, LPIN1, LRAT, METTL9, MOG, NMNAT1, OPA1, PDAP1, PROM1, RDH12, REG3A,
RP9, RPE65, SGSH, TGFBI, TMCO1, TULP1, USH2A, VEGFA

Gene set: Severe Visual Impairment
Link: https://www.disgenet.org/browser/0/1/0/C1301509
